Regulator: mmu-miR-692
Species: Mus musculus
Database: RegNetwork

Targets (444):
Hsd17b8, Phex, Bcl6, Herc6, Garem1, Wdr20, Sec11c, Pcbp4, Utrn, Pdgfa, Onecut2, Mypop, Trim8, Lypd6, Hdac8, Tle4, Naa50, Prex2, Cpne2, Hnrnpa2b1, Znrf3, Rhoa, Wbp1, Cdc27, Lrrc58,
Mef2a, Amer1, Smoc1, Smarcc1, Fut9, Magi1, Plppr5, Elavl1, Pcdha12, Stmn1, Col4a1, Cnr1, Pakap, Mip, Myf6, Nav1, Neurod2, AU019823, Grm4, Tmeff2, Mbnl1, Ppp1r9a, Nrn1, Prpf39, Pdp1,
Ing3, Secisbp2l, Htt, Kdm7a, Dstyk, Ca10, Osbpl1a, Dip2a, Papola, Frmd4b, Scn8a, Adi1, Slc25a24, Mapk8, Otc, Ccdc70, Polr3e, Spem2, Zfp646, Plpp3, Tsc22d1, Srsf9, Hivep2, Jag1, Plcg1,
Prkcb, Lmo4, Lrrc40, Tgfbr3, Adam10, Hprt1, Tmem154, Ppp2r2b, Klhl18, Mll2, Tnfrsf11a, Ptpre, Sp1, BC030336, Kcnc1, Spats2l, Opn5, Rgs7bp, Tut4, Slc38a5, St3gal5, Pcdha11, Glis2, Dusp6, Rnf14,
Inpp4a, Ssmem1, Birc6, Arhgef40, Abcc5, Mcfd2, Atg5, Sp3, Amigo1, Kif12, Shb, Arl4c, Golga4, Vkorc1, Slain2, Tnc, Nup54, Kcnc2, Tnrc6b, Spp1, Hapstr1, Fam13b, Stfa3, Elk1, Cd1d2,
Itsn1, Hycc2, Asic1, Ino80, Scai, Chrdl1, Sgms1, Plp1, 4933430I17Rik, Zfp710, Pak1, Dcx, Slc2a3, 2310057M21Rik, Etv6, Lamc1, Zeb2, Acox1, Errfi1, Vti1a, Gigyf1, Xpnpep3, Elavl2, A930024E05Rik, Npas4,
Glb1l, Flrt3, Rasl2-9, Crebrf, Clip3, Raly, Esrrg, Myh1, Ms4a13, Pcdha9, Nova1, Elavl4, Srgap2, Tmem260, Ankrd13d, Rab27b, Gpr88, Aup1, Msn, Il1b, Pskh1, Dip2c, Btrc, Hoxd3os1, Rhag,
Insig2, Tmem165, Rbm25, Etl4, Gsk3a, Hsph1, Adamts9, Catsper4, Kmt5a, Socs2, Acot8, Hao1, Clock, Opcml, Fyn, Fbxo11, Ube2j2, Egln2, Klhl42, Pcdha10, 1700019A02Rik, Slc24a2, Cldn19, Ubn2, Ccl12,
Dbc1, Akap6, Mark2, Ppp1cc, Sdccag8, Amd2, Cadm1, Rnf25, Pter, Rab9b, Nptx1, Snx12, Scgb3a2, Fam81a, Cep295, Slamf8, Ppp1r10, Runx1, Nfia, Adam22, Smr2, Gng2, Lhx9, Ncoa6, Hira,
Tmem121, Nsd1, Zfp704, Eva1c, Itih1, Nucks1, Arid1b, Ube4b, Atg101, Spmip4, Bhmt2, Col1a2, Klra7, Kif26b, Coro2a, A1cf, Runx1t1, Nfat5, Cngb3, Itgb6, Scrib, Hand1, Rce1, Magea13, Tspan7,
Aig1, Ppip5k2, Nqo2, Zfp827, Tmem202, Tbx22, Lsamp, Stk36, Stt3b, Ttn, Eif2ak3, Gata6, Gda, Cck, Zmynd11, Trip12, Mien1, Tet3, Epha7, Ap4b1, Arhgef12, Med13, Smarca1, Areg, Cep350,
Creb3l4, Rbm15, Sp4, Dnajb12, Abcd2, Pcdhac2, Nrg3, Zfp451, Fam149a, Clec5a, Cdh12, Leng8, Ptbp1, Gcg, Vegfb, Nrxn3, Rrm1, Xpr1, Bloc1s5, Tcp11x2, Tspan2, Ppargc1a, Rbm20, Cask, Pip5k1b,
Gtf2a2, Spty2d1, Klhl11, Phactr2, Cnnm1, Pif1, Slc44a1, Sh3rf1, Tmem35a, Pitx2, Tll1, Fxr2, Arrdc3, Exoc6b, Senp3, Sh2b1, Fign, Zfr, Tshz1, Igfbp2, Atp8a2, Sh3kbp1, 2810408A11Rik, Stfa2l1, Mmp3,
Pkp4, Foxo4, Pappa2, Cx3cr1, Prima1, Ostf1, Pam, Mtf2, Bcl11b, Ppp2cb, Prr32, Nppc, Spata19, Sbf1, Atf2, Timm17a, Bcdin3d, Igsf1, Dcp2, Agap1, B3gnt1, Anpep, Rbfox2, Marveld3, Atp1b4,
Foxn2, Ints2, Stfa1, Rabgap1l, Dab1, Mlec, Fbn2, Pdhx, Smad6, Snx11, Sprr2a1, Zfx, Ash1l, Zfp503, Zc3h11d, Rhov, Ctdspl2, Wnt2b, Camk2g, Nrxn1, Cyld, Ttc14, Ubfd1, Pcp4, Klra5,
Dnmt3a, Gria1, Zfhx4, Mex3b, Aftph, Pabir2, Ran, Calca, Syne2, Klhdc10, Mapk9, Brap, Mef2c, Gorasp2, Wdr45, Itpripl2, Mtus2, Vrk2, Tle1, Micos10, Asxl2, Cdkn2aip, Mex3c, Naa38, Bcl11a,
Eif2a, Map3k2, Adamts6, Klra1, Ccl19, Dek, Pcdhac1, Erc2, Map1b, C77370, Bambi, Kat6a, BC052040, Foxp4, Plppr4, Chchd3, Capzb, Ktn1, Ints6l, Rsbn1, Ubap2l, Patl1, Ern1, Slc17a6, Mpzl1,
Prdm2, Cstf3, Pcdh20, Bptf, Ppp4r3a, Gpr101, Esrra, Cd9, Cacna1d, Ccdc42, Cpeb3, Galnt2, Jdp2, Gpr158, Slc38a1, Rbbp6, Zswim9, Tnp1, Hoxd8
